CYP4F12
Homo sapiens, Harmonizome dataset Pathway Commons Protein-Protein Interactions

cytochrome P450, family 4, subfamily F, polypeptide 12. This gene encodes a member of the cytochrome P450 superfamily of enzymes. The cytochrome P450 proteins are monooxygenases which catalyze many reactions involved in drug metabolism and synthesis of cholesterol, steroids and other lipids. This protein likely localizes to the endoplasmic reticulum. When expressed in yeast the enzyme is capable of oxdizing arachidonic acid. It can also catalyze the epoxidation of 22:6n-3 and 22:5n-3 polyunsaturated long-chain fatty acids. This gene is part of a cluster of cytochrome P450 genes on chromosome 19. Alternative splicing results in multiple transcript variants. [provided by RefSeq, Apr 2014] (NCBI Entrez Gene Database, 66002)

Link: http://www.ncbi.nlm.nih.gov/gene/66002
Set type: interacting protein
Association: protein-protein associations from low-throughput or high-throughput protein-protein interaction data
Measurement: association by data aggregation

Genes (4):
HSPA6, UBC, SOD2, PKM
